# Glycine iModulon

Organism: Escherichia coli K-12 MG1655
Source: iModulonDB, dataset modulome
Method: independent component analysis of an RNA expression compendium
Expression variance explained: 0.14%

Member genes:
- ygfF (b2902): putative NAD(P)-binding oxidoreductase with NAD(P)-binding Rossmann-fold domain [Lipid transport and metabolism]
- gcvP (b2903): glycine decarboxylase [Amino acid transport and metabolism]
- gcvH (b2904): glycine cleavage system H protein [Amino acid transport and metabolism]
- gcvT (b2905): aminomethyltransferase [Amino acid transport and metabolism]
- livJ (b3460): branched chain amino acid/phenylalanine ABC transporter periplasmic binding protein [Amino acid transport and metabolism]

Regulator: PurR+Fnr+ppGpp+Crp+Lrp+GcvA
Function: Glycine cleavage system
Category: Amino Acid Metabolism
Overlap with the known regulon: precision 60%, recall 100%
